CCDC75
Homo sapiens, Enrichr library BioPlex 2017

Set type: proteins that physically interact with the named protein or belong to its complex
Resource: http://bioplex.hms.harvard.edu/

Genes (10):
SNRPA1, U2AF2, RBM17, H1-6, SNRPG, ZRSR2, RPS8, SNRPE, SNRPF, SNRPN
